dentin caries
Xenopus tropicalis, Alliance of Genome Resources disease annotations

Identifier: DOID:10461
Synonyms: compound dental caries; dental caries extending into dentine
Parent terms: is a dental caries
Evidence codes: IEA electronic annotation

Associated genes (3):
- LOC101732654 (protegrin-3-like): marker via orthology, IEA based on Camp (Rno)
- LOC100491504 (chemokine-like receptor 1): marker via orthology, IEA based on Fpr2 (Rno)
- LOC116412268 (C3a anaphylatoxin chemotactic receptor-like): marker via orthology, IEA based on Fpr2 (Rno)
